# Triphosphoric acid

Organism: Homo sapiens
Source: DSigDB
Evidence: text mining of abstracts

Genes named with it (10):
- ATP8A2 (ATPase phospholipid transporting 8A2): PMID 21305044, 23369305, 24386955, 21450270, 24018881, 24511696
- LBR (lamin B receptor): PMID 20926291, 22677086, 23313766, 23863379, 20199792, 22923697
- F9 (coagulation factor IX): PMID 22517894, 23228139, 21976677, 23511931, 22372856, 21673343
- WDTC1 (WD and tetratricopeptide repeats 1): PMID 22965665, 21179463, 21277856, 23560560, 24687748, 20180116
- SNRPB (small nuclear ribonucleoprotein polypeptides B and B1): PMID 24525065, 22130083, 23845433, 23520869, 23562568, 24393562
- PGP (phosphoglycolate phosphatase): PMID 23663411, 24645672, 24228884, 20067623, 23186888, 24464081
- ATP1B1 (ATPase Na+/K+ transporting subunit beta 1): PMID 21752464, 21541023, 20416813, 22880033, 24664686
- SMOX (spermine oxidase): PMID 21826414, 22471394, 22894089, 22677086, 22886494, 22297158
- F3 (coagulation factor III, tissue factor): PMID 23228139, 23228139, 21673343, 21673343, 22235940
- GCK (glucokinase): PMID 23326232, 24200789, 21766194, 22521942, 20379711
